# diaphragm central tendon

Organism: Mus musculus
Source: Alliance of Genome Resources curated wild-type expression
Aspect: anatomical structure

Genes expressed here (3):
- Tnmd (tenomodulin): (TS25, RNA in situ) PMID:11357195
- Mfap2 (microfibrillar-associated protein 2): (TS21, RNA in situ) PMID:8262979
- Alcam (activated leukocyte cell adhesion molecule): (TS20, immunohistochemistry) PMID:17409743

Identifier: EMAPA:17702
Parent terms: is a tendon; part of diaphragm
